Organism: Danio rerio
Source: Alliance of Genome Resources disease annotations
Evidence codes: IEA electronic annotation

Associated genes (1):
- scn1lab (sodium channel, voltage-gated, type I like, alpha b): implicated via orthology, IEA based on SCN2A (Hsa)

Disease: benign familial infantile seizures 3
A benign familial infantile epilepsy that is characterized by afebrile partial complex or generalized tonic-clonic seizures occurring between 3 and 12 months of age with a good response to medication and no neurologic sequelae and that has material basis in mutations in the SCN2A gene on chromosome 2q24.
Identifier: DOID:0081116
Synonyms: benign familial infantile convulsions 3; benign familial neonatal convulsions 3; benign familial neonatal-infantile seizures; benign neonatal epilepsy, 3; BFIC3; BFIS3
Parent terms: is a autosomal dominant disease; is a benign familial infantile epilepsy
